Organism: Homo sapiens
Source: MSigDB 2026.2.Hs, Human Phenotype Ontology

Members (277):
DMRT2 WDR1 IKBKG KNSTRN SYK ELANE SLC17A5 BTK IRAK4 RC3H1 ITPR3 TLR7 SGPL1 TTC7A TCIRG1 RHOH DCLRE1C POMP YWHAZ PIK3R1 AP3B1 JAK3 RAG2 DOCK2 STK4
TNFRSF13C LIG1 LYN AK2 LRBA TOM1 COPG1 STAT5B MDM4 SAMD9 RASGRP1 OTULIN PRKCD PRKDC TNFRSF9 ADAMTS3 MCM4 REL FAS NCAPG2 TINF2 UNC119 TP53 STIM1 PLCG2
NEU1 SPI1 IL2RG PNP RNU6ATAC SKIC2 PTCRA TCF3 NUDCD3 TNFRSF1B CORO1A TNFAIP3 CD28 CTPS1 ICOSLG NBN UHRF1 ICOS IL6ST RNASEH2B SLC39A7 FASLG IRF2BP2 HLA-DPB1 TTI2
NLRC4 CXCR4 ORAI1 TERT CHD7 IL2RB TPP2 POLD1 MAN2B1 AGA PNPLA2 NAE1 TLR8 CD247 SKIC3 GINS1 LYST RMRP KMT2D ARPC1B GUK1 ELF4 SLC19A1 CLPB RNF31
FOXP3 TBX2 DIAPH1 STN1 SRP19 ACP5 SOCS1 CASP8 RFX5 CARD11 IL7 MCM10 PIK3CG IRF1 IGHM BLM TET2 PRIM1 SPRED2 TNFRSF13B RBSN CLN5 PGM3 USP8 ALG12
CTNNBL1 FCGR3A IFIH1 NSMCE3 BTNL2 GATA2 MS4A1 MAGT1 CD40LG LCK XIAP PSMB9 LEP CD19 RAG1 CDCA7 IKZF2 BRAF CD70 MALT1 CD8A NRAS CR2 SMARCAL1 SAT1
DOCK8 SH2D1A IVNS1ABP CIITA HLA-DRB1 LCP2 CD3D LMNB2 PSMB10 USP48 MAP3K14 PI4KA PIK3CD NHEJ1 GTF2H5 BCL11B ATRX NFKBIA GINS3 MSN TRAF3 CYBC1 KDM6A LEPR IL7R
FCHO1 AP1S3 FLVCR1 TFR2 IL2RA RIPK1 CD81 LAT STAT2 POLD3 ADA2 RRAS2 PTPRC ZAP70 SASH3 CD4 WAS RFXANK IKZF3 HELLS ADA ITK STAT4 BACH2 CD79A
FOCAD ARHGEF1 CD3E SEC61A1 EIF2AK3 FOXN1 CDH23 IL36RN RFXAP IL6R MYC IGLL1 C1GALT1C1 PSMB4 RECQL4 NR3C1 GALE IRF4 TOP2B LBR MTHFD1 IL27RA GLB1 FAT4 COPZ1
DCLRE1B MAN2B2 ATM IRAK1 CLN3 NCKAP1L RAC2 CTLA4 CD79B NFKB2 PPT1 FLT3LG TRNT1 SPP1 FBXL4 CCBE1 EPG5 ATP11A CASP10 ATP6AP2 RPA1 G6PC3 NAF1 DEF6 TCN2
HYOU1 CD3G TERC WIPF1 IKBKB FNIP1 STING1 FUCA1 PTEN STAT1 IKZF1 ZBTB24 EXTL3 XRCC4 BCL10 DNMT3B B2M GFI1 BLNK IL21 MYD88 SP110 CBLB MYSM1 RAP1B
CARD9 IL17RA

Set: HP_ABNORMAL_LYMPHOCYTE_MORPHOLOGY
Abnormal lymphocyte morphology. An abnormality of lymphocytes. [https://orcid.org/0000-0002-0736-9199]
Exact source: HP:0004332
